anterior segment dysgenesis 5
Mus musculus, Alliance of Genome Resources disease annotations

An anterior segment dysgenesis that has material basis in heterozygous mutation in the PAX6 gene on chromosome 11p13.

Identifier: DOID:0080610
Synonyms: anterior segment dysgenesis 5, multiple subtypes; anterior segment dysgenesis 5, multiple types; anterior segment dysgenesis 5, Peters anomaly subtype; ASGD5
Parent terms: is a anterior segment dysgenesis
Child terms with annotated genes: Peters anomaly (4)
Evidence codes: IEA electronic annotation

Associated genes (1):
- Pax6 (paired box 6): implicated via orthology, IEA based on PAX6 (Hsa)

Further genes annotated to more specific terms (3):
- Caprin2 (caprin family member 2)
- B3glct (beta-3-glucosyltransferase)
- Cyp1b1 (cytochrome P450, family 1, subfamily b, polypeptide 1)
